Organism: Homo sapiens
Source: KEA3, GTEx.coexp library
Content: genes co-expressed with the kinase across GTEx samples

Co-expressed genes (300):
TBL2, SHCBP1L, ZC3H14, GPR135, SYNGR4, SCAND3, RUVBL2, STK11, BUD23, GSTM3, TRMT1L, EIF4ENIF1, PSMG1, DNAJC5G, KRABD1, DDX4, CCDC158, POLR2D, DEUP1, BRAP, ZSCAN5A, DCAF5, LIN28B, SETD1A, EFCAB6,
TERB1, C18orf63, BRD8, CCDC91, VARS1, DHX30, ZSCAN29, TUBB4B, CCDC87, LIAT1, SPATA31G1, LINC02901, FOXN4, FBXO25, CCDC172, WDR5, RAD9B, STKLD1, ADAM29, POLRMT, NEK10, TCAM1P, ZFP91, GIGYF2, EXD1,
FAM222B, HOMEZ, LINC00930, ERCC4, CLEC16A, ZNF473, REDIC1, CCER1, HORMAD2, DMRTB1, CCT7, AP2A1, PKDREJ, DCAF4L1, SLC25A3P1, CEP76, KIF9, HORMAD1, NUP188, SENP1, BAG6, NBR1, LINC01606, AFG1L, PABPC3,
ZC2HC1C, CCDC136, FAM220A, TDRD12, THUMPD3, HSF2BP, SUGP2, TUBG1, SYCP1, IPO5, MTNAP1, TDRD1, SLC38A7, TEX30, CCNB3, IQUB, ABHD1, WDR62, TEX14, SPATA22, ACR, PCYT2, GRK4, ZNF541, USP2,
IFT54, DYNC2I1, DCAF1, PPP6R2, PIWIL1, AKAP1, AGBL5, TOPAZ1, HUWE1, DNAJC21, PHF7, SUPT5H, C22orf23, IPO4, YPEL1, LINC00837, RNF32, MFF, KRT18P55, LRWD1, EFCAB5, KLHL11, DNAH8, TTLL13, SENP2,
PSMD2, DHX57, RNF17, CCT6B, ASZ1, KDM4D, IFT22, SYCE1, ADAM30, PSMA8, RAD17, PIH1D2, MORC2-AS1, SYCP3, OSCP1, C16orf95, WDR87, CCDC110, AARSD1, XRCC6, ZFAND4, CATSPERE, NEK4, LINC00879, BRDT,
CCDC62, SFMBT1, ATP1A4, COX8C, MLF1, ZNF233, CUL1, CRAT, CCDC63, PIAS2, TDRKH, PRR19, RAB11FIP5, LINC00567, SBNO1, TSPYL6, MAEL, CATSPERT, TEX56P, POMT2, HEATR4, ELP5, TUBA3C, CCT2, C5orf47,
TUBA3D, FAF1, GMCL2, PPM1G, STK31, EIF4G3, DRG1, CUL3, CKAP5, HIRIP3, KLHL10, TKTL2, SOX30, C9orf43, STAG3, DRC5, EID3, SRRM2-AS1, MOV10L1, MROH2B, DNAJC28, ZPBP2, AKAP3, CABLES2, CEP350,
USP7, USP42, MROH8, FBXW10, SLC25A31, HDGFL1, CTCFL, CCDC197, YBX1, TERB2, LINC00654, IFT88, PGP, NUP88, TDRD6, ZPBP, IHO1, RBM46, FAM186B, NAA11, C19orf44, SSX2IP, LCA5L, DAZL, TRAPPC8,
REXO5, CIMAP1D, C1orf56, CENPS, KCTD19, LINC02175, KIAA0586, HSF5, PCM1, SPESP1, NKAPL, DCAF4L2, ZNF546, TIMM50, COIL, SAP130, SMC1B, ZKSCAN2, MCMDC2, TRIP12, CFAP46, GID4, CIAPIN1, GKAP1, CDKL3,
PRRC2A, ADAM2, BOLL, INCA1, PLAAT1, SAC3D1, IFT70A, SPACA1, NUP210L, BTBD18, FKBP6, PRPS1L1, DMRTC2, ATG9A, PAPOLB, DOT1L, MARCHF11, DDX20, KASH5, C1orf94, PIWIL2, ATP8B5P, ODF2, SPATA24, PSME4,
FAM181A-AS1, TDRD5, YBX2, MORC1, FBXW5, PIPSL, SOHLH2, KIF4B, MEIOB, KIF24, MEIOC, AK9, CATSPER3, INTS1, NRAV, LINC01206, DCUN1D1, RBMXL2, MAJIN, KDM1A, TSPYL5, POM121L2, DNAAF8, ABCA17P, AURKC

Kinase: MTOR (mechanistic target of rapamycin kinase)
